Organism: Mus musculus
Source: miEAA, NPInter mature

microRNAs (2):
- mmu-miR-346-5p
- mmu-miR-149-5p

microRNA set: Gm12473
